Set: hexokinase
Organism: Homo sapiens
Source: Harmonizome dataset GeneRIF Biological Term Annotations
Set type: biological term
Association: gene-biological term associations from literature-supported statements describing functions of genes
Measurement: association by literature curation

Genes (20):
- TIGAR (TP53 induced glycolysis regulatory phosphatase)
- MIR143 (microRNA 143)
- INPP4B (inositol polyphosphate-4-phosphatase type II B)
- HK1 (hexokinase 1)
- VDAC1 (voltage dependent anion channel 1)
- PRKN (parkin RBR E3 ubiquitin protein ligase)
- MIR125B1 (microRNA 125b-1)
- KRT18 (keratin 18)
- HIF1A (hypoxia inducible factor 1 subunit alpha)
- SIRT3 (sirtuin 3)
- UCA1 (urothelial cancer associated 1)
- PDK1 (pyruvate dehydrogenase kinase 1)
- NR5A1 (nuclear receptor subfamily 5 group A member 1)
- KRT8 (keratin 8)
- PPID (peptidylprolyl isomerase D)
- MIR125B2 (microRNA 125b-2)
- VEGFA (vascular endothelial growth factor A)
- PFKFB3 (6-phosphofructo-2-kinase/fructose-2,6-biphosphatase 3)
- MYC (MYC proto-oncogene, bHLH transcription factor)
- HK2 (hexokinase 2)
